Gene list: stam2
Organism: Homo sapiens
Source: Harmonizome dataset GeneRIF Biological Term Annotations
Set type: biological term
Association: gene-biological term associations from literature-supported statements describing functions of genes
Measurement: association by literature curation
signal transducing adaptor molecule (SH3 domain and ITAM motif) 2. The protein encoded by this gene is closely related to STAM, an adaptor protein involved in the downstream signaling of cytokine receptors, both of which contain a SH3 domain and the immunoreceptor tyrosine-based activation motif (ITAM). Similar to STAM, this protein acts downstream of JAK kinases, and is phosphorylated in response to cytokine stimulation. This protein and STAM thus are thought to exhibit compensatory effects on the signaling pathway downstream of JAK kinases upon cytokine stimulation. [provided by RefSeq, Jul 2008] (NCBI Entrez Gene Database, 10254)

Genes (4):
USP8, STAM2, PTPN1, UBD
